# Ovarian_Tsuda05_40genes

Organism: Homo sapiens
Source: GeneSigDB
Tissue: Ovarian
Study organism: Human
Platform: Custom cDNA Array
Source paper: PMID 16203778, Table21

Table 2. Genes expressed relative to that in human ovarian surface epithelium NOTE: t = [log2(clear cell) ? log2(serous)] / SE[log2(clear cell) ? log2(serous)].

Genes (34):
ABCF2 AC110814.1 AKR1C4 AL928654.7 ART3 ATP1B3 CPM CYP7B1 FGA FOXA1 GPC3 GREB1 HEXA HILPDA IDE IGF1R IL15RA KIF5A KLK6 LIG3 LIMS1 LZTR1 MBD1 MCC MIA2
NIPSNAP3A NRGN PNOC PODXL RBP4 SPTBN1 SYF2 TCF21 ZNF207
